Organism: Homo sapiens
Source: Blood transcription modules (Li and others, 2014)

Genes (43):
ABCB4, ADAM28, BLK, CD22, CD52, CPNE5, CYAT1, E2F5, FCRL1, FCRL2, GNG7, IGHD, IGHG1, IGKC, IGKV1D-13, IGKV3-20, IGKV4-1, IGL, IGLJ3, IGLL3P, IGLL5, IGLV1-44, IGLV2-23, IGLV3-19, IGLV4-60,
ITM2C, JCHAIN, LOC100287723, LOC100289053, LOC100290557, LOC100293440, LOC652493, LOC91316, LOC96610, MZB1, OSBPL10, P2RX5, PCDH9, RUBCNL, SPIB, STAP1, TNFRSF17, VPREB3

Module: plasma cells & B cells, immunoglobulins (M156.0)
